# GO0000028 ribosomal small subunit assembly

Organism: Homo sapiens
Source: miEAA, miRWalk GO mature

microRNAs (34):
hsa-miR-15b-5p hsa-miR-484 hsa-miR-148a-3p hsa-miR-181d-5p hsa-miR-3200-3p hsa-miR-92a-3p hsa-miR-769-3p hsa-miR-92b-3p hsa-miR-1227-3p hsa-miR-1260b hsa-miR-744-5p hsa-miR-107 hsa-miR-222-3p hsa-miR-99a-5p hsa-miR-615-3p hsa-miR-106b-5p hsa-let-7e-5p hsa-miR-30d-5p hsa-miR-16-5p hsa-let-7d-5p hsa-miR-17-5p hsa-miR-25-3p hsa-miR-30a-5p hsa-miR-652-3p hsa-miR-361-5p
hsa-miR-182-3p hsa-miR-320a-3p hsa-miR-331-3p hsa-let-7b-5p hsa-miR-132-3p hsa-let-7a-5p hsa-miR-218-5p hsa-miR-149-5p hsa-miR-22-3p
